intermediate filament polymerization
Mus musculus, Gene Ontology annotations

Assembly of intermediate filaments by the addition of component monomers to a filament. Polymerization of intermediate filament proteins results from interactions among several distinct binding sites on the constituent proteins. Nuclear lamin head-to-tail polymers arise from one such interaction. Deletion analysis localized the binding sites to the ends of the rod domain that are highly conserved among all intermediate filament proteins. Data indicate that one type of interaction in intermediate filament protein polymerization is the longitudinal binding of dimers via the conserved end segments of the coiled-coil rod domain.

Identifier: GO:0045107
Parent terms: is a intermediate filament polymerization or depolymerization; is a protein polymerization
Aspect: biological process
Evidence codes: EXP inferred from experiment; IMP mutant phenotype

Genes annotated directly (2):
- Krt5 (keratin 5): involved in, IMP PMID:11408584
- Nefl (neurofilament, light polypeptide): involved in, EXP PMID:38358563
